Organism: Homo sapiens
Source: Harmonizome dataset Reactome Pathways 2014
Set type: pathway

Genes (518):
ACTR1A, PSMD11, DBF4, NCAPG, TAOK1, WEE1, SGO2, TOP3A, CDC45, ATRIP, CSNK1E, MAD2L1, PSMC4, PPP2CB, CENPH, DSN1, USO1, NEK9, MCM8, PRIM1, NUP37, RFC1, H2AX, CEP135, VRK2,
MAPRE1, MCM3, E2F5, PCM1, PSMD10, CENPQ, TERF2, PSMD1, BORA, HUS1, MDM2, LPIN2, PRDM9, PSMD4, CEP43, LIN9, MLH3, CDK5RAP2, SPC24, CENPS, CDKN2C, CENPK, MCM4, CDC25C, DCTN2,
ORC3, POLA1, SFI1, RPS27, KIF2B, CDK7, NUP58, ITGB3BP, DYRK1A, NCAPD3, UBA52, AHCTF1, PSMD3, MND1, FOXM1, CDCA8, ESCO2, CDC20, TERF2IP, UBE2E1, PKMYT1, STAG2, H2BC3, CENPW, CDC26,
ANAPC11, H2BC14, CENPN, RAD51C, FBXO5, RBBP7, PSMD5, E2F4, TUBB4B, PPP2R1B, CCP110, PPP2R5E, H3C1, CCNE2, H2AC18, PSMB1, ESCO1, RAD9A, PPP2R2D, BUB1B, PSMA2, UBE2I, POLD3, LEMD2, PPP1CB,
H2BC12L, MYC, TUBGCP5, H2BC5, RBBP4, RPA3, H2BC12, UBB, H2AC4, PSMB6, POLE, MCM10, NUDC, PSMC6, CDKN2B, PSMC2, SKP1, CEP250, RAD17, STAG1, DKC1, ORC1, CDKN1A, CEP152, RAB1B,
NUP214, CEP192, BTRC, CUL1, NUMA1, SYNE2, POLD4, ATR, MAU2, TUBG2, RCC2, SDCCAG8, PPP1R12A, TFDP1, NCAPH2, RFC3, TFDP2, PSMF1, CEP290, PSMC1, TUBB, CLASP1, PSMA3, CENPF, GORASP2,
NUP35, CSNK1D, FKBP6, ORC5, BLM, INCENP, PSME3, CDC6, CKAP5, CNTRL, CENPI, YWHAG, NDE1, SUN1, HSPA2, WRAP53, RUVBL2, YWHAE, CENPO, ZWILCH, RAD1, ANAPC10, DIDO1, POLD2, ANAPC7,
LMNB1, PSMD6, VRK1, ANAPC5, H2BC26, POT1, MCM6, CCNH, ARPP19, PPP2R2A, CDK11A, CPAP, SYCE2, PSMA1, NUF2, E2F3, PCNT, PSMA4, CSNK2B, FBXW11, H2BC4, RPS27A, DHFR, HSP90AA1, NINL,
CDKN2A, NBN, COP1, KIF2C, CDC25B, WAPL, NPM1, LMNA, PRKAR2B, RRM2, HDAC1, RAD51, LIN37, CCNB1, SMARCA5, RFC2, MIS18BP1, PSMB2, NCAPH, MSH5, RAD50, PPP2R5D, MNAT1, ORC6, DNA2,
TK2, CENPL, H2BC1, RUVBL1, KIF2A, MAPK3, SKP2, CCND3, H2AZ1, RAD9B, MCPH1, SEC13, CENPM, ESPL1, SET, PTTG1, PSMA5, MYBL2, ALMS1, HJURP, MRE11, PSMD13, CDC7, TMPO, SMC2,
CCND2, CDC14A, GOLGA2, H2AC6, XPO1, MASTL, CHEK1, MIS18A, NUP50, CHEK2, H4C1, RANBP2, CTDNEP1, RB1, PSMD9, CENPT, CDKN1B, H3-4, RAD21, DYNC1I2, DCTN1, NIPBL, CCNE1, NUP210, CNEP1R1,
MCM7, ZWINT, PSMB4, H2BC11, BIRC5, H2AB1, CDK6, PSMC5, PLK1, SEH1L, TP53, NUP160, CENPU, LPIN1, ZW10, PDS5A, NSL1, ACD, ANAPC4, MLH1, H2BC9, CLASP2, NUP98, PRIM2, H2BC13,
PSMD8, NUP42, NUP155, DYNLL1, STAG3, NEK6, AURKA, HDAC8, PSMA8, PSMD7, GINS2, SUN2, SGO1, ERCC6L, CENPE, PPP2R5A, PMF1, CEP72, CDKN2D, RBL2, RPA2, CEP57, H2AC14, SKA2, PSMA7,
BUB1, GINS4, TUBGCP6, SSNA1, TUBGCP4, SMC1B, DCTN3, SPC25, CEP76, RAE1, CEP164, SYCP2, TERT, CDC16, EP300, ANAPC1, PAFAH1B1, TUBA1A, ENSA, RBBP8, NUP43, DYNC1H1, PSMD12, PRKACA, PSMB3,
CDC25A, RFC4, PRKCA, PSMB8, ORC2, H2BC17, NUP205, LIN54, MAPK1, GMNN, KNTC1, AURKB, PSMD14, PSMB11, POLD1, MAD1L1, LPIN3, PPP2R1A, CKS1B, BUB3, LEMD3, RBL1, MCM2, CDK4, PSME2,
NUP85, NCAPG2, PSME4, TINF2, KIF23, TEX12, PLK4, PSMA6, PSMB7, RFC5, REC8, CENPA, SYCE1, NCAPD2, TUBB4A, DMC1, MAX, CCND1, KIF18A, CSNK2A2, TOP2A, TERF1, CCNA1, PSMD2, POM121,
OPTN, TUBGCP2, NHP2, TEX15, LIN52, PHF8, CDC27, NEK2, BLZF1, NUP88, UBC, PSME1, NEK7, CDT1, KNL1, MIS12, PSMB5, TYMS, CENPC, H2AC20, PPP1R12B, CDK11B, EMD, SYNE1, TUBG1,
MCM5, CCNA2, TUBA4A, RAB1A, SMC1A, CLSPN, MSH4, ANAPC2, OFD1, B9D2, H2BC21, CEP41, BANF1, RANGAP1, SYCP1, CEP131, CLIP1, RAB2A, RPA1, PSMB10, NDC80, H2AC7, E2F2, CDK1, POLA2,
H2BC15, PSMC3IP, AKAP9, NUP62, PPP2R5C, CCNB2, KMT5A, CEP70, SKA1, GINS1, SYCP3, CETN2, FZR1, PCNA, POLE2, E2F1, BRCA2, CENPP, PPP2R3B, AAAS, SMC4, AJUBA, CEP78, STRA13, CSNK2A1,
CDK2, ORC4, TUBGCP3, KIF20A, NUP188, CDC23, NUP107, RAB8A, TPR, UBE2D1, UBE2C, PRKCB, RPA4, SMC3, APEX1, ODF2, FEN1, PDS5B, CDCA5, NEDD1, GORASP1, PPP1CC, H3-3A, OIP5, NUP54,
LIG1, NUP153, SPO11, H3C15, BRCA1, RSF1, NDEL1, ANKLE2, PSMC3, PSMB9, NUP93, CEP63, PPP2R5B, HAUS2, NUP133, SPDL1, PPP2CA, ATM

Gene list: Cell Cycle
The progression of biochemical and morphological phases and events that occur in a cell during successive cell replication or nuclear replication events. Canonically, the cell cycle comprises the replication and segregation of genetic material followed by the division of the cell, but in endocycles or syncytial cells nuclear replication or nuclear division may not be followed by cell division. (Gene Ontology, GO_0007049)
Link: http://www.reactome.org/PathwayBrowser/#/R-HSA-1640170
